Organism: Homo sapiens
Source: Enrichr library Enrichr Libraries Most Popular Genes
Set type: genes that appear most often in gene set libraries or data types
Resource: http://amp.pharm.mssm.edu/Enrichr

Up-regulated or higher (124):
- ADORA1 (adenosine A1 receptor)
- ALDH1B1 (aldehyde dehydrogenase 1 family member B1)
- ANAPC2 (anaphase promoting complex subunit 2)
- ARCN1 (archain 1 coat protein complex I subunit delta)
- ATP1A1 (ATPase Na+/K+ transporting subunit alpha 1)
- BCL2L1 (BCL2 like 1)
- BLOC1S5-TXNDC5 (BLOC1S5-TXNDC5 readthrough (NMD candidate))
- CCL25 (C-C motif chemokine ligand 25)
- CCT5 (chaperonin containing TCP1 subunit 5)
- CHRNB2 (cholinergic receptor nicotinic beta 2 subunit)
- CLSTN2 (calsyntenin 2)
- CNNM4 (cyclin and CBS domain divalent metal cation transport mediator 4)
- COPZ1 (coat protein complex I subunit zeta 1)
- CRYBB2 (crystallin beta B2)
- CSE1L (chromosome segregation 1 like)
- DDX18 (DEAD-box helicase 18)
- DDX19B (DEAD-box helicase 19B)
- DNASE1L2 (deoxyribonuclease 1 like 2)
- EEF1A1 (eukaryotic translation elongation factor 1 alpha 1)
- EEF2 (eukaryotic translation elongation factor 2)
- EFEMP1 (EGF-like fibulin extracellular matrix protein 1)
- EFTUD2 (elongation factor Tu GTP binding domain containing 2)
- EIF2B3 (eukaryotic translation initiation factor 2B subunit gamma)
- EIF2S2 (eukaryotic translation initiation factor 2 subunit beta)
- EIF3E (eukaryotic translation initiation factor 3 subunit E)
- EIF3F (eukaryotic translation initiation factor 3 subunit F)
- ERBIN (erbb2 interacting protein)
- ERI1 (exoribonuclease 1)
- ETV6 (ETS variant transcription factor 6)
- FBN2 (fibrillin 2)
- FIP1L1 (factor interacting with PAPOLA and CPSF1)
- GPR143 (G protein-coupled receptor 143)
- GTPBP3 (GTP binding protein 3, mitochondrial)
- HAUS1 (HAUS augmin like complex subunit 1)
- HNF4G (hepatocyte nuclear factor 4 gamma)
- HNRNPA1L2 (heterogeneous nuclear ribonucleoprotein A1 like 2)
- HNRNPH3 (heterogeneous nuclear ribonucleoprotein H3)
- HNRNPK (heterogeneous nuclear ribonucleoprotein K)
- HSDL2 (hydroxysteroid dehydrogenase like 2)
- IL1B (interleukin 1 beta)
- INSM2 (INSM transcriptional repressor 2)
- KCNA6 (potassium voltage-gated channel subfamily A member 6)
- KRT19 (keratin 19)
- LEO1 (LEO1 component of Paf1/RNA polymerase II complex)
- LIMD1 (LIM domain containing 1)
- LPAR4 (lysophosphatidic acid receptor 4)
- LSM3 (LSM3 homolog, U6 small nuclear RNA and mRNA degradation associated)
- LZIC (leucine zipper and CTNNBIP1 domain containing)
- MAX (MYC associated transcriptional regulator X)
- MED14 (mediator complex subunit 14)
- MICU1 (mitochondrial calcium uptake 1)
- MLC1 (modulator of VRAC current 1)
- MRPL38 (mitochondrial ribosomal protein L38)
- MYL12A (myosin light chain 12A)
- MYL12B (myosin light chain 12B)
- MYO18A (myosin XVIIIA)
- NCBP2 (nuclear cap binding protein subunit 2)
- NEDD8 (NEDD8 ubiquitin like modifier)
- NPTN (neuroplastin)
- NR2F6 (nuclear receptor subfamily 2 group F member 6)
- NR5A1 (nuclear receptor subfamily 5 group A member 1)
- NUP205 (nucleoporin 205)
- NUP58 (nucleoporin 58)
- NUP93 (nucleoporin 93)
- OR56B1 (olfactory receptor family 56 subfamily B member 1)
- OXSM (3-oxoacyl-ACP synthase, mitochondrial)
- PAFAH1B1 (platelet activating factor acetylhydrolase 1b regulatory subunit 1)
- PARP10 (poly(ADP-ribose) polymerase family member 10)
- PCDH15 (protocadherin related 15)
- PDCD1 (programmed cell death 1)
- PEX1 (peroxisomal biogenesis factor 1)
- PGF (placental growth factor)
- PNPT1 (polyribonucleotide nucleotidyltransferase 1)
- POLE (DNA polymerase epsilon, catalytic subunit)
- POLR3G (RNA polymerase III subunit G)
- PPP4C (protein phosphatase 4 catalytic subunit)
- PRPF38B (pre-mRNA processing factor 38B)
- PSMA7 (proteasome 20S subunit alpha 7)
- PSMB3 (proteasome 20S subunit beta 3)
- PSMB5 (proteasome 20S subunit beta 5)
- PSMB6 (proteasome 20S subunit beta 6)
- PSMC4 (proteasome 26S subunit, ATPase 4)
- PSMD11 (proteasome 26S subunit, non-ATPase 11)
- PSMD7 (proteasome 26S subunit, non-ATPase 7)
- PTGER1 (prostaglandin E receptor 1)
- PUF60 (poly(U) binding splicing factor 60)
- RAB17 (RAB17, member RAS oncogene family)
- RAB31 (RAB31, member RAS oncogene family)
- RAB35 (RAB35, member RAS oncogene family)
- RAB5B (RAB5B, member RAS oncogene family)
- RABEP1 (rabaptin, RAB GTPase binding effector protein 1)
- RGL4 (ral guanine nucleotide dissociation stimulator like 4)
- RNASE8 (ribonuclease A family member 8)
- RNASEH2A (ribonuclease H2 subunit A)
- RNF138 (ring finger protein 138)
- RNF168 (ring finger protein 168)
- RPA3 (replication protein A3)
- RUVBL1 (RuvB like AAA ATPase 1)
- SF3B4 (splicing factor 3b subunit 4)
- SGCB (sarcoglycan beta)
- SKA2 (spindle and kinetochore associated complex subunit 2)
- SLC25A12 (solute carrier family 25 member 12)
- SLC25A27 (solute carrier family 25 member 27)
- SLC26A6 (solute carrier family 26 member 6)
- SLC2A5 (solute carrier family 2 member 5)
- SLC37A1 (solute carrier family 37 member 1)
- SMC1A (structural maintenance of chromosomes 1A)
- SNRPD1 (small nuclear ribonucleoprotein D1 polypeptide)
- SRP19 (signal recognition particle 19)
- SRSF3 (serine and arginine rich splicing factor 3)
- SSRP1 (structure specific recognition protein 1)
- SUB1 (SUB1 regulator of transcription)
- SULT1C4 (sulfotransferase family 1C member 4)
- SUZ12 (SUZ12 polycomb repressive complex 2 subunit)
- TAF2 (TATA-box binding protein associated factor 2)
- TNK2 (tyrosine kinase non receptor 2)
- TOMM40 (translocase of outer mitochondrial membrane 40)
- TP53 (tumor protein p53)
- TXNDC5 (thioredoxin domain containing 5)
- UTP4 (UTP4 small subunit processome component)
- VCP (valosin containing protein)
- WBP11 (WW domain binding protein 11)
- ZC3H18 (zinc finger CCCH-type containing 18)
- ZFR (zinc finger RNA binding protein)

Down-regulated or lower (105):
RYR2, SULT1C4, GPS1, URI1, CBLL2, NDUFS1, PTPN11, PDCD1, UTP4, TCF3, IGFBP5, CWC22, MYL12B, SEM1, FOXK1, TEAD1, NUP54, GPR143, AHCYL1, HNF4G, EIF5A, PRDX1, MED1, ATP6V1B2, ZNF79,
RGL4, TFRC, MAP3K8, SRRT, COPE, INSM2, CRYBB2, HAUS1, PSMC5, PIK3CA, SMC1A, SRSF7, HNF1B, CTR9, PAFAH1B1, RPS25, PSMC4, LPAR4, EIF2B3, PRRG4, CLSTN2, ARNT, HSDL2, NAA15, PSME1,
MRPL38, SPOCK3, GATAD2A, TCN2, ARF4, PSMD12, RPAP1, CTNNBL1, RPP40, ABCB7, RNF168, SUZ12, PSMA4, MYL12A, PSIP1, SCAP, CTNNB1, NUTF2, PAX8, SMARCA4, SMU1, BCL2L1, CSE1L, RBBP4, GPN3,
NCBP2, SLC37A1, MDM4, CASP8AP2, HNRNPH3, ITGAV, AP2S1, ITGA4, SNRPF, PSMC2, RNF138, STRN4, PSMA7, SRP19, PRPF38B, CYB561, GTPBP3, NUP205, USP40, DHPS, CHRNB2, EIF2S2, EIF5AL1, TOMM40, ADSL,
UBC, MED14, RAB31, PCDH15, PPP1R12A

Gene set: Achilles fitness
